Mowat-Wilson syndrome
Homo sapiens, Enrichr library Jensen DISEASES

Set type: genes associated with a disease
Resource: http://diseases.jensenlab.org/

Genes (11):
ARHGAP15, CNTNAP5, EDNRB, EPC2, JAKMIP1, KANSL1, NLRP3, POGZ, QTMAN, TCTA, ZEB2
